Organism: Candida albicans SC5314
Source: Gene Ontology annotations
Aspect: molecular function
Evidence codes: IBA biological aspect of ancestor; IDA direct assay

Genes annotated directly (1):
- UGT51C1 (Ugt51c1p): enables, IDA PMID:10224056; IBA

GO term: sterol 3-beta-glucosyltransferase activity
Catalysis of the reaction: UDP-glucose + a sterol = UDP + an O-glucosylsterol.
Identifier: GO:0016906
Synonyms: sterol glucosyltransferase activity; sterol:UDPG glucosyltransferase activity; UDP-glucose:sterol glucosyltransferase activity; UDPG:sterol glucosyltransferase activity
Parent terms: is a UDP-glucosyltransferase activity
